Smarca5
Mus musculus, miEAA, TransmiR Transcription factors precursor

microRNAs (76):
- mmu-mir-6905
- mmu-mir-8107
- mmu-mir-6537
- mmu-mir-7022
- mmu-mir-7661
- mmu-mir-28a
- mmu-mir-7028
- mmu-mir-26b
- mmu-mir-6914
- mmu-mir-546
- mmu-mir-5112
- mmu-mir-7012
- mmu-mir-12187
- mmu-mir-6967-1
- mmu-mir-5136
- mmu-mir-7090
- mmu-mir-3087
- mmu-mir-6984
- mmu-mir-688
- mmu-mir-101c
- mmu-mir-3962
- mmu-mir-26a-2
- mmu-mir-7117
- mmu-mir-7648
- mmu-mir-6995
- mmu-mir-6898
- mmu-mir-8105
- mmu-mir-6896
- mmu-mir-697
- mmu-mir-7025
- mmu-mir-7237
- mmu-mir-8109
- mmu-mir-3092
- mmu-mir-100
- mmu-mir-193a
- mmu-mir-6418
- mmu-mir-185
- mmu-mir-7665
- mmu-mir-3473g
- mmu-mir-5122
- mmu-mir-7019
- mmu-mir-6917
- mmu-mir-7227
- mmu-mir-3084-1
- mmu-mir-6999
- mmu-mir-744
- mmu-mir-6915
- mmu-mir-5620
- mmu-mir-7037
- mmu-mir-195a
- mmu-let-7a-2
- mmu-mir-6402
- mmu-mir-6947
- mmu-mir-718
- mmu-mir-694
- mmu-mir-125b-1
- mmu-mir-6966
- mmu-mir-497a
- mmu-mir-7653
- mmu-mir-6979
- mmu-mir-145a
- mmu-mir-1893
- mmu-mir-331
- mmu-mir-92b
- mmu-mir-5709
- mmu-mir-1931
- mmu-mir-1981
- mmu-mir-7002
- mmu-mir-6991
- mmu-mir-6958
- mmu-mir-196a-1
- mmu-mir-6967-2
- mmu-mir-5132
- mmu-mir-8093
- mmu-mir-143
- mmu-mir-491
